# ZNF503 (zinc finger protein 503)

Organism: Homo sapiens
Source: ChEA3 tissue library, pancreas
Content: genes co-expressed with the factor in samples of this tissue

Co-expressed genes (300):
AHDC1, C11orf96, CIC, GLIS2, TLNRD1, ZNF358, PLEKHM2, ZDHHC1, ZNF865, VASN, SCAF1, DUSP8, WIZ, NFIC, ZNF628, TESK1, SOD3, ARL8A, VWA1, MLXIP, IGFBP7, NR1H2, FOXP4, IGSF8, ZNF213,
MIDN, JMJD8, MAP1S, SIGIRR, IRF2BP1, REPIN1, ZNF579, FOXO6, PIM3, NOP53, COL6A2, RAI1, SPON2, RAB11B, ZNF316, RP11-434C1.4, ZNF775, STRN4, SPHK1, ZNF687, OAF, SH3GL1, BCAR1, UBXN6, FBXW4,
SETD1A, R3HDM4, HIC1, IGFALS, ZNF205, CDIPT, MEF2D, GNA11, INAFM1, CASZ1, ZBTB7B, PLEKHH3, DAPK3, CRTC2, COL6A1, FBRS, LSR, DAB2IP, RBBP8NL, KIFC3, IRS2, PDLIM4, MNT, BCL3, CYB5R3,
TICAM1, CDC42BPG, BRD4, ATN1, NAA60, GPC1, RNF126, COXFA4L2, LZTS2, PIGQ, FIZ1, RP5-1187M17.10, RING1, DNAJC1, RP11-20I20.1, SAFB2, CXXC5, CSNK1E, MAP7D1, TMUB1, PIGHP1, WDR24, DPH1, METTL25B, SLX1A,
FURIN, CST3, ZBTB47, CHTF18, GRAMD1A, BICRA, REXO1, PRR12, WHRN, TBC1D10B, CAMTA2, MARK4, CFAP410, C1QTNF5, PLPPR2, ZFPM1, ZER1, MED25, RFX1, CXCL16, TMEM129, PWWP2B, RUSC2, PHLDA3, VPS51,
MARK2, DAGLA, ASB6, MCRIP2, SERINC2, NCOR2, ZBTB17, CCDC9, SHC2, PGF, DMWD, PKP3, PIP5K1C, SUN2, ZBED1, ATP6V0C, TRPM5, ARHGEF10L, TFEB, KDM6B, SPATA2L, TMEM184B, NR4A2, PPP1R37, TRIM8,
HAGHL, ARF1, C1R, AKAP17A, JUND, CDK11B, MGRN1, ERF, FZR1, IRF2BPL, SFRP4, NHSL3, SLC39A13, AP3D1, ARSA, PRR36, RRBP1, PGAP6, PTP4A3, CLEC14A, ST14, DENND2B, SCRIB, UNC5B, RP11-310H4.6,
CHERP, DLGAP4, SHB, SLC38A10, SDF4, FBRSL1, ZNF219, ANXA11, MBD3, LARGE2, IER2, ZNF444, SPSB1, POR, KCNQ1, LMF2, TMEM222, TMEM132A, SF3A2, RNPEPL1, GNPTG, AKAP8L, DNAJC4, CEP170B, ZSWIM9,
PPP1R12C, PTPN23, VWA2, PODN, PRR14, ANKRD9, FOSL2, GAK, AXIN1, SCARF2, MGAT1, UBALD1, TLE5, CHPF2, PRSS8, CSNK1D, RCN3, ENG, AC009977.1, MAN2B1, SCAMP2, CTBP1, PACS2, PHC2, AC234582.1,
ASCL5, TOM1, CENPB, PLXNB2, EMILIN1, AC017028.1, ABL1, CD151, ZNF513, ZNF598, SULT2B1, LTBR, RABGGTA, CCDC120, TLE2, KMT2B, TESC, CCDC78, SSBP3, CERCAM, CNOT12, TBC1D17, PCIF1, PHRF1, RABEP2,
SFSWAP, KIAA2013, KLHL26, TRAF7, C1orf198, KDF1, INPP5E, ZGPAT, MAP2K7, ZSWIM4, ACADS, FBXW5, PPP6R1, DGCR2, ZNF703, SMTN, RP11-5A19.5, ARID5A, H1-10, CLASRP, GUK1, ARHGEF40, HGS, MAN2B2, IL17RC,
CASKIN2, TBX2, MSC, FBXL8, SEMA7A, PKD1, NAGLU, FAM20C, NUCB1, CC2D1A, CLPTM1, LOXL1, PGC, C1orf35, ACAP3, NSMF, AP2A1, SGSH, RNF43, NKD2, NUBP2, SPSB3, PIDD1, DOT1L, MIB2
